NONHSAG043850
Homo sapiens, miEAA, NPInter mature

microRNAs (5):
- hsa-miR-423-5p
- hsa-miR-3184-3p
- hsa-miR-665
- hsa-miR-154-3p
- hsa-miR-138-2-3p
